Factor: NR2E3 (nuclear receptor subfamily 2 group E member 3)
Species: Homo sapiens
Database: ChIP-Atlas target genes
Method: ChIP-seq peaks within 5 kb of the transcription start site, averaged over public experiments; at most 1,000 genes are listed

Genes ranked by mean peak score (669):
MTRNR2L1, WDR74, SIRT4, FRG2C, EGR1, TMEM107, PTPN6, C12orf57, UBC, NPAS4, DUX4, ALDH3B1, ZNF367, DNAJB4, POLG2, SCRIB, FRG2, POLDIP3, ID1, P4HB, H2BC5, H1-4, ZC3H10, RPL41, TMSB10,
JUN, ZNF574, BMAL1, H1-2, SETD5, RPS11, RPL13A, FAM107B, DHX40, VPS29, RAD9B, ARID4A, PARP2, HEXIM1, FOS, GTPBP6, TNFRSF12A, THOC6, HCFC1R1, SNAPC5, TSLIG1, RBBP4, DUSP1, PCBP1, IER3,
FTL, FLOT1, PPIA, MPDU1, LOC100996842, CD68, PLEKHG2, STK25, CCN2, AP3M2, TYW2, STX10, IER2, CCN1, PRAF2, CD79A, TTI2, RPL10, KRABD2, ZNF34, RPL8, POLD1, MTRNR2L8, RGPD2, RGPD1,
H4C5, SNF8, COL23A1, EIF1, STAP2, MPND, FTH1, DYRK1B, ZFYVE27, PTAR1, SCAF1, RRAS, CTF1, BCL7C, SECISBP2, SUMO2, DOLPP1, MAPT, TBCB, POLR2I, OVOL3, PNPO, ID3, CXCL2, OPLAH,
RPS16, ADNP, CASC3, RANBP2, SYNRG, RPL17-C18orf32, RPL17, C18orf32, NFE2L1, ZBTB35, PHF23, DVL2, CCR7, JUNB, MRPL53, AKR1E2, CCDC80, PYGO2, LOC101928120, SEH1L, CWC25, NAGK, NFILZ, BICD2, ID2,
LENG9, CDK5RAP3, WDR90, FAM53C, CDC25C, ERRFI1, RPS2, NDUFB10, NOP53, RPS18, B3GALT4, TXNRD1, ATL3, TUBA1B, TMED1, ZNF473, VRK3, TMSB4X, H2BC11, H2AC11, CYB561, SBNO1, NR4A1, SPTY2D1, POFUT4,
EVI5, USP17L5, USP17L30, USP17L29, USP17L28, USP17L27, USP17L26, USP17L25, USP17L24, KAT5, IQSEC3, H2BC4, H2AC6, H1-3, ZNF280D, MTRNR2L2, MSH3, DHFR, ABCA3, TAGLN2, ZCWPW1, MEPCE, ITFG2, GABPB2, MUC1,
HBQ1, HBA1, UBE2M, CHMP2A, RCCD1, LEMD3, SNRPB2, SCAMP3, SPG11, SUPV3L1, NDUFAB1, PGP, BRICD5, USP3, IKBKG, G6PD, TLCD1, SRSF6, NEK8, MAMDC2, NAPEPLD, E2F6, SPAG9, RITA1, DDX54,
COPS6, TSSC4, NUP62, IL4I1, ATF5, RBBP5, BMPR2, NAT10, SLC33A2, GPT, CELSR3, C1orf74, H4C16, H2AJ, GAA, PRKCG, ARIH1, USP17L22, USP17L20, ARHGDIA, DRG2, RRP1B, HSF2BP, YWHAZ, POLE4,
RPS29, SFT2D2, HES1, ATP5MC2, CFLAR, PPP1R27, MCRIP1, RAD23A, ZNF302, ACP4, GCN1, PMS2, AIMP2, TMEM185B, MYADM, RAMAC, LEKR1, DDIT4, PNRC1, CD320, TMEM267, SPHK2, RPL18, SACK1E, ZFP36,
PRKAG1, SRSF7, RHOB, NXT1, TOLLIP, NFX1, KDM6B, ITLN2, CALM2, INAFM1, SUPT7L, SLC4A1AP, KDM3A, SRRM2, TGOLN2, EZR, ALDH3A1, CCDC97, CDIP1, RBL1, KMT2E, ERCC1, CSKMT, COMMD4, C11orf98,
USP32, VPS52, TOB1, PIGW, MYO19, H4C3, H1-6, UBE2Q1, OSGEP, APEX1, VPS16, PCED1A, LUC7L, CACNG6, PABPN1, GDF15, BCAS3, BAX, SRP19, SMDT1, MPV17, DDX50, CCNL1, H3C15, H3C14,
H2AC19, H2AC18, RNF227, TSC1, GFI1B, ZCCHC7, RNF225, CLPB, WASHC2C, ADARB1, UCP2, PPP1R15A, PLEKHA4, EIF4A1, ANKRD13D, SLC66A3, PPP2R3B, PMVK, REPIN1, LOC102724652, CRYAA, SLC25A6, RCC1, POLR3E, TRIM44,
PDCD2L, KLHL11, RAB11A, CEBPA, STK32C, SUMF2, FBXO17, DNAJC11, PLD3, PIP4K2B, DYNLRB2, C19orf47, PCBD2, FNBP4, TSPAN31, LRRC8B, HES4, AGAP2, TBC1D15, SQSTM1, TLCD2, TFPT, SLX4IP, PRPF31, MKKS,
TREX1, MAPK6, LRRC37A3, CENPA, CDK12, ASCC1, ANAPC16, SNRPE, PAFAH1B1, BCAP29, ZBED1, DHRSX, DYNC2I2, C10orf88, UBE2D2, NUMBL, LZTR1, H4C15, H4C14, ZNG1E, WDR38, RPL35, POLR2J3, NDUFS7, FIS1,
ARHGAP35, TTYH2, TPM1, KIF2A, HTR5A, DLL3, ALDH3A2, TRIP4, SMG9, SLC7A6, PDE7A, PAPOLA, CPLX2, TCF25, SRRT, PPP5D1P, OVCA2, NFKBIA, GARIN5B, FAM168B, CALM3, MRPL45, ZNF783, MFF, EIF4A3,
DDAH2, HEMK2, HERPUD1, RPL22L1, NDST2, MLF2, COX7A2L, TPRKB, RBM4, MUC2, GFUS, AQR, ZNF497, PIGH, PCNA, CNOT1, ATP5F1E, MELTF, EXOSC5, BCKDHA, ALG8, SAV1, NCOA5, MAPK1IP1L, HENMT1,
CHGB, CDK5R1, RAB18, CCDC137, SNRPB, RNF187, DLX4, CHD2, BRCA1, VEZF1, HNRNPA3, FBXL5, ZNF566, SEC14L1, NGRN, GTF2A1, ERCC6L2, C2orf42, ZBTB4, SLC35G6, SLC24A1, POLR2A, INTS14, DAPK3, ZC3H4,
TMEM268, STX16, SLC22A4, NUTM1, NR1H3, NOP10, MIA3, KPNB1, KCNC3, ITPKC, ISG20, COQ8B, ATAT1, ACP2, PRORP, PPP2R3C, MRPL27, FBXW4, EME1, CBY3, SCFD1, RHNO1, KCTD15, GGA2, FOXM1,
ZZEF1, USP28, TTC17, CYB5D2, ATF4, KLC1, ACYP2, UBE2V2, GTF2H2C_2, GTF2H2C, SENP1, SELENOH, PFKM, IMMP2L, HIRIP3, GTF2IRD2B, ARFGEF2, ZNF207, XRN2, SMG1, SCN1B, USP48, SSBP1, MXD1, LUC7L3,
HBP1, C1QBP, ULK2, UBE3C, SHPK, RHBDD1, OPA3, MIS12, DYRK2, DERL2, CTNS, USP40, MCRS1, H3C13, H2BC18, CCDC34, WSB1, HNRNPUL1, CDK5RAP2, TEX14, SNRPA, SAE1, RPF1, RAD51C, IDH3B,
EIF4B, ACTMAP, C15orf61, TAOK1, SRSF1, LCLAT1, GOLGA1, WASHC5, NSMCE2, NBN, DCAF10, TMEM230, FIBP, DDX42, CCDC85B, CCDC47, TRMO, SUPT5H, SLTM, SH2D6, KPTN, SOX12, PSMD4, POLB, MT2A,
FBXW9, DARS1, ZNF598, RPTOR, FOXK2, TTC32, SPAAR, G3BP1, FDXR, ZBTB14, RRN3, PSMD3, NOP58, KIF27, GOSR2, ARSD, ZNF180, TEAD4, NACA, MIEN1, GNB2, SPAG4, SF3B6, PFKP, NANP,
FAM228B, CSRNP2, PRKRA, POLR3D, PJVK, PDK2, NARF, MRPL1, CSE1L, AGBL3, PHF12, HEXIM2, CTSF, ZNF79, ZBTB45, TAF1D, SSC5D, SLC50A1, NINL, NAT14, GSK3B, DPM3, BKGD, ZNF573, ZNF432,
H4C2, H4C1, TUBB4B, SURF6, SLC39A1, RETREG2, CIMIP2A, CYTH2, CRTC2, CNPPD1, ZNF770, NAXE, GAGE7, GAGE6, GAGE5, GAGE4, GAGE12I, GAGE12F, GAGE12B, SLC35B2, GAPDH, FASN, TSEN54, RPL6, CYRIB,
CASKIN2, KAT7, SNX22, SNAP25, BBC3, SH3BP5L, RNF13, H4C8, CCAR2, C8orf58, ZNF460, URGCP, UNC45A, UBE2D4, TEFM, MRPS18B, IREB2, HEXA, HDDC3, FASTKD4, POGZ, NUP35, AATF, SLC35A5, MRPS23,
ATG3, SASH1, MATR3, ALKBH3, U2AF2, TOMM40, PRR19, PAFAH1B3, ODC1, ZNF687, SF3B3, JUND, DNAJC10, COG4, BLOC1S4, RPL13, DHRS3, RHO, ESR1
